# positive regulation of protein export from nucleus

Organism: Rattus norvegicus
Source: Gene Ontology annotations
Aspect: biological process
Evidence codes: IDA direct assay; IEA electronic annotation; IMP mutant phenotype; ISO sequence orthology; ISS sequence or structural similarity

Any process that activates or increases the frequency, rate or extent of directed movement of proteins from the nucleus into the cytoplasm.

Genes annotated directly (10):
- Prkd1 (protein kinase D1): involved in, IMP PMID:16648482; IMP PMID:17823368
- Gas6 (growth arrest specific 6): involved in, ISS; IEA; ISO
- Rbm22 (RNA binding motif protein 22): involved in, ISS; IEA; ISO
- Tpr (translocated promoter region, nuclear basket protein): involved in, IMP PMID:11839768
- Ywhae (tyrosine 3-monooxygenase/tryptophan 5-monooxygenase activation protein, epsilon): involved in, ISS; ISO
- Sirt6 (sirtuin 6): involved in, IEA; ISO
- Mdm2 (MDM2 proto-oncogene): involved in, IMP PMID:17881359
- Mllt6 (MLLT6, PHD finger containing): involved in, IEA; ISO
- Wipf1 (WAS/WASL interacting protein family, member 1): involved in, IDA PMID:11687573
- Camk1 (calcium/calmodulin-dependent protein kinase I): acts upstream of or within, ISO | involved in, ISO

Genes annotated directly: involved in, ISO (8):
Bag3 Rapgef3 Sfn Prpf4b Emd Ran Xpo4 Anp32b

Genes annotated directly: acts upstream of or within, ISO (5):
- Camk4 (calcium/calmodulin-dependent protein kinase IV)
- Ctdspl2 (CTD small phosphatase like 2)
- Gsk3b (glycogen synthase kinase 3 beta)
- Ppm1a (protein phosphatase, Mg2+/Mn2+ dependent, 1A)
- Prkaca (protein kinase cAMP-activated catalytic subunit alpha)

Identifier: GO:0046827
Synonyms: positive regulation of protein export from cell nucleus; positive regulation of protein export out of nucleus; positive regulation of protein transport from nucleus to cytoplasm; positive regulation of protein-nucleus export; up regulation of protein export from nucleus; up-regulation of protein export from nucleus
Parent terms: is a positive regulation of nucleocytoplasmic transport; is a regulation of protein export from nucleus; is a positive regulation of intracellular protein transport
Regulates: positively regulates protein export from nucleus
